aplasia/hypoplasia of the spleen
Homo sapiens, Harmonizome dataset HPO Gene-Disease Associations

Absence or underdevelopment of the spleen. (Human Phenotype Ontology, HP_0010451)

Link: http://compbio.charite.de/hpoweb/showterm?id=HP:0010451
Set type: phenotype
Association: gene-phenotype associations by mapping disease genes to disease phenotypes
Measurement: association by data aggregation

Genes (13):
- AIRE (autoimmune regulator)
- DNAI1 (dynein axonemal intermediate chain 1)
- FAM111A (FAM111 trypsin like peptidase A)
- GDF1 (growth differentiation factor 1)
- MKS1 (MKS transition zone complex subunit 1)
- MYCN (MYCN proto-oncogene, bHLH transcription factor)
- NEK8 (NIMA related kinase 8)
- NPHP3 (nephrocystin 3)
- RPSA (ribosomal protein SA)
- STIM1 (stromal interaction molecule 1)
- STRA6 (signaling receptor and transporter of retinol STRA6)
- WNT3 (Wnt family member 3)
- ZIC3 (Zic family zinc finger 3)
